# NK-3-Groucho-HIPK2-SIN3A-RbpA48-HDAC1 complex

Organism: Homo sapiens
Source: Harmonizome dataset CORUM Protein Complexes
Set type: protein complex
Association: protein-protein complex associations from curated complexes
Measurement: association by literature curation

Genes (7):
- TLE4 (TLE family member 4, transcriptional corepressor)
- SIN3A (SIN3 transcription regulator family member A)
- RBBP4 (RB binding protein 4, chromatin remodeling factor)
- HIPK2 (homeodomain interacting protein kinase 2)
- HDAC1 (histone deacetylase 1)
- TLE3 (TLE family member 3, transcriptional corepressor)
- TLE2 (TLE family member 2, transcriptional corepressor)

Link: http://mips.helmholtz-muenchen.de/genre/proj/corum/complexdetails.html?id=3149
